MHC class II antigen presentation
Homo sapiens, miEAA, miRPathDB Reactome mature

microRNAs (12):
- hsa-miR-497-5p
- hsa-miR-195-5p
- hsa-miR-4524a-5p
- hsa-miR-34a-5p
- hsa-miR-1282
- hsa-miR-4524b-5p
- hsa-miR-424-5p
- hsa-miR-646
- hsa-miR-15b-5p
- hsa-miR-503-5p
- hsa-miR-15a-5p
- hsa-miR-16-5p
